# Rab22a

Organism: Mus musculus
Source: miEAA, NPInter mature

microRNAs (28):
mmu-miR-302d-3p, mmu-miR-17-3p, mmu-miR-687, mmu-miR-7670-3p, mmu-miR-93-3p, mmu-miR-20a-3p, mmu-miR-693-3p, mmu-miR-106a-5p, mmu-miR-302a-3p, mmu-miR-767, mmu-miR-6383, mmu-miR-764-3p, mmu-miR-691, mmu-miR-140-3p, mmu-miR-130b-3p, mmu-miR-686, mmu-miR-211-5p, mmu-miR-295-3p, mmu-miR-294-3p, mmu-miR-20b-3p, mmu-miR-204-5p, mmu-miR-302b-3p, mmu-miR-488-3p, mmu-miR-216a-5p, mmu-miR-291a-3p,
mmu-miR-378a-3p, mmu-miR-124-3p, mmu-miR-106b-3p
